# congenital nonspherocytic hemolytic anemia 4

Organism: Xenopus tropicalis
Source: Alliance of Genome Resources disease annotations
Evidence codes: IEA electronic annotation

A congenital nonspherocytic hemolytic anemia that has material basis in homozygous or compound heterozygous mutation in the PHI gene (GPI) on chromosome 19q13.

Associated genes (1):
- gpi (glucose-6-phosphate isomerase): implicated via orthology, IEA based on GPI (Hsa)

Identifier: DOID:0051005
Synonyms: CNSHA4; DISORDER OF GLYCOLYSIS; GPI-RELATED CONDITION; HEMOLYTIC ANEMIA DUE TO GLUCOPHOSPHATE ISOMERASE DEFICIENCY; Nonspherocytic Hemolytic Anemia due to Glucose Phosphate Isomerase Deficiency
Parent terms: is a autosomal recessive disease; is a congenital nonspherocytic hemolytic anemia; is a inherited metabolic disorder
